aortic disease
Xenopus tropicalis, Alliance of Genome Resources disease annotations

An artery disease that is characterized by degeneration of the cells composing the aortic wall.

Identifier: DOID:520
Synonyms: aortic diseases; aortic disorder; Aortopathy; disorder of the aorta; Familial Aortopathy
Parent terms: is a artery disease
Child terms with annotated genes: aortic dissection (8); aortic atherosclerosis (10); Marfan syndrome (32); aortic aneurysm (129); aortic valve disease (194); Aortic Arch Syndromes (35); Overriding Aorta (29)
Further genes annotated only to more specific terms: 389
Evidence codes: IEA electronic annotation

Associated genes (4):
- vcam1 (vascular cell adhesion molecule 1): marker via orthology, IEA based on Vcam1 (Rno)
- smad4 (SMAD family member 4): implicated via orthology, IEA based on SMAD4 (Hsa)
- vwf (von Willebrand factor): marker via orthology, IEA based on Vwf (Rno)
- pcmt1 (protein-L-isoaspartate (D-aspartate) O-methyltransferase): marker via orthology, IEA based on Pcmt1 (Rno)
